Organism: Homo sapiens
Source: ChEA3 tissue library, cervix
Content: genes co-expressed with the factor in samples of this tissue

Co-expressed genes (300):
TSSK5P, BOP1, MXD4, MBD3, RP11-434D2.10, CCDC188, DVL1, ACAP3, CLCN7, SQSTM1, RABL6, GUK1, CTDSP1, COL4A4, CIC, KIF26A, LHX9, SLC52A2, TBX15, CICP3, RP11-1267H10.2, PITX2, PANX2, RP11-599B13.6, LDOC1,
SCT, IGFL1P1, SSTR1, DPP7, PKN3, MGAT4B, MZT2B, SCRIB, HTR2C, CTD-2228K2.1, MIB2, WDR6, NACC2, FBXW5, SLC2A4RG, RP11-686D22.10, AGRN, DVL2, LMF2, TBC1D3C, HGH1, NKX3-2, CELSR3, TUSC1, RP11-551L14.7,
PPP1R12C, BRAT1, NCDN, PTX4, ATAD3A, POLD1, SLC39A13, H1-10, TSPO, SLC75A1, SBF1, ZNF503, SLCO1B1, NCLN, COL4A3, COL5A1, TOR4A, TSPAN3, BEGAIN, EN1, RP4-583P15.15, NT5DC2, HSF1, PROC, ESPNL,
C17orf100, DDX39A, IKBKG, CATSPERQ, ZNF703, IP6K1, UCKL1, EDIL3, SAPCD2, MMP23B, LSS, GRM8, HSPA8P4, SLC9A3, PRR22, AC087350.1, SLC34A3, KLHL1, TBL3, TMEM250, TELO2, GIGYF1, SPINK6, SACK1H, DAZAP1,
TRIM28, RP11-2C24.9, SHARPIN, GS1-393G12.13, NELFB, ANAPC2, IER5L, UNKL, TKT, UBALD1, GPR137, ZFTRAF1, ARMCX2, RP11-561C5.4, HDAC5, UBXN6, NCAPH2, FPGS, PDLIM7, GOLPH3, IFITM5, HMX2, INPPL1, CHST8, ENTREP1,
C4orf17, FOXD4L1, EGLN2, INTS1, RP11-144O23.8, LMNA, CDKN2C, C5orf46, RHOT2, RP11-927P21.7, RP1-85D24.3, SLC4A2, MEF2D, RP11-666O2.4, PHETA2, PAGR1, LRFN4, SGSM3, TSPAN4, ARHGAP45, LIME1, CFAP119, STK11IP, ZNF512B, AC024162.2,
IFRD2, LRRC24, MAF1, SNX12, PLXNA3, CHTF18, DDT, CNR1, P3H4, PCYT2, GFUS, PHPT1, FLNA, CYP2D8P, SNRNP70, ZNF787, NSMF, SSBP4, CAPN15, CD151, ZMYND19, RASSF7, AP5Z1, PPP6R2, MSN,
NDOR1, ATP13A2, ATG2A, AC138035.3, SSNA1, PRR9, CEP131, ATG9A, RP1-85D24.1, H2AX, RP1-290F12.3, CAVIN3, NXPH2, ZDHHC8, ABHD17A, CCDC154, C1QTNF3, SPPL2B, RP11-383J24.2, AKR1C3, MAN1B1, CH17-8C20.4, BST2, PACSIN3, POU3F2,
PPP1R14B, SLC16A3, KIAA2013, WDR90, CENPM, RPUSD1, C1orf159, GPC1, GGT4P, HMX3, ZNF598, TRIP6, FAM13C, FAM133A, IKBKGP1, NQO1, DLX5, STK25, ZNF367, TAOK2, STAC2, IRAK1, H2AB3, LRRC61, COX4I1P2,
AMH, GNG13, C1QTNF12, CCDC61, NPDC1, GRIN3B, ABTB1, FOXO4, SAMD11, DHCR7, SLC25A10, CYP2D7, HCFC1, GTPBP6, GABRG2, CSNK1G2, RPL8, SPSB3, DPY19L1, NTN3, RP1-13D10.2, CASKIN1, MSLNL, PLA2G4A, GARIN1A,
ESRRA, SLC27A3, TSC2, CTD-2318O12.1, DAPK3, SLC19A1, LRRC45, WDR18, R3HDM4, KHSRP, TCF3, PHB1P6, TIMM44, RNF224, BMP1, TAS2R8, THEM6, RPS6KA4, FAM53A, TRABD, FBRS, SNAPC4, PTOV1, RNF40, DND1,
BAG6, TCAP, CPSF1, AKR1C4, WNT7B, ZNF672, RAVER1, RPP25, PLAGL1, COL4A5, TTLL12, BMF, YAP1P1, SCNN1D, ENDOG, RP11-22B23.2, FRAS1, FOXD4, NADK, FDPS, MAPK8IP3, PAXX, DNLZ, DOHH, RP11-1212A22.1

Transcription factor: SCX (scleraxis bHLH transcription factor)
